GO term: negative regulation of mitotic actomyosin contractile ring contraction
Species: Candida albicans SC5314
Database: Gene Ontology annotations
Description: Any process that stops, prevents or reduces the frequency, rate or extent of mitotic actomyosin contractile ring contraction.
Identifier: GO:1903472
Synonyms: down regulation of contractile ring contraction involved in cell cycle cytokinesis involved in mitotic cell cycle; down regulation of cytokinesis, actomyosin ring contraction involved in mitotic cell cycle; down regulation of mitotic actomyosin contractile ring contraction; down-regulation of contractile ring contraction involved in cell cycle cytokinesis involved in mitotic cell cycle; down-regulation of cytokinesis, actomyosin ring contraction involved in mitotic cell cycle; down-regulation of mitotic actomyosin contractile ring contraction
Parent terms: is a negative regulation of mitotic cytokinetic process; is a regulation of mitotic actomyosin contractile ring contraction
Regulates: negatively regulates mitotic actomyosin contractile ring contraction
Aspect: biological process
Evidence codes: IEA electronic annotation

Genes annotated directly (1):
- CST20 (mitogen-activated protein kinase kinase kinase kinase): acts upstream of or within, IEA
